Gene list: killing
Species: Homo sapiens
Database: Harmonizome dataset GeneRIF Biological Term Annotations
Set type: biological term
Association: gene-biological term associations from literature-supported statements describing functions of genes
Measurement: association by literature curation

Genes (204):
DEFB103B, RAD54B, NBN, CD40, GADD45B, CASP3, TP53, PMAIP1, TNFRSF10A, MICB, FAS, E2F1, KLRC1, GZMK, SH3BP2, CCR5, MAPK14, ARF6, PGLYRP1, FHIT, DEFB104A, CD55, BAK1, CD8A, HTN3,
CFH, BNIP2, GET4, TNF, BIK, CHUK, IL2, IFNGR1, TNFSF10, VTN, BCL2L11, AXL, ASGR1, CXCL8, PML, NOD1, ICAM2, DEFA1, NQO1, RAP1B, RAPGEF3, RHEB, CD47, ITGB1, NCR2,
IL17A, ITGB2, TIGIT, CD274, FYN, INS, CCL2, PRKAR2B, BCL2, MIR181D, MIF, CEACAM1, LST1, NCR3, VHL, P2RX7, TOP1, IFIH1, IL12B, KIR2DS1, EPX, FDPS, CYBB, BIRC2, SOD1,
TNFRSF10B, PPP2R2A, TNFSF14, RAC2, VEGFA, C8A, TYROBP, BPIFA1, TNFRSF8, NOD2, ZNF148, CD4, SDC1, CEACAM5, CFLAR, CSF2, CTSG, C7, BAG6, IL13, ITGA5, PLA2G2A, MIR155, MTDH, MIR146A,
NFKB1, KLRK1, NCK1, MPO, GZMH, CHEK1, C8G, GZMB, CD226, ERBB2, ASGR2, GZMA, KIR3DL1, ELANE, C5, FCGR3B, MICA, PMEL, BAX, TERT, TNFRSF14, PRF1, CFTR, SLC31A1, EGFR,
CD70, CD244, LGALS1, LYN, PIK3CG, MAP3K5, SNAI2, CD2AP, MUC1, TP73, CCL4, PVR, DUSP1, CALR, HMGB1, PTEN, PRKCD, HSPB1, BIRC7, SIGLEC7, IL24, ITGA1, AKT1, RAF1, NOS2,
KIR2DL1, TRAV24, BIRC3, UBL4A, PTRH2, SERPING1, SNCA, FEN1, TSC22D3, CD40LG, PLA2G4A, HCST, CDKN1A, NCR1, PF4, MIR181B1, ILK, PACS2, IRF4, CXCR1, KRAS, MIR181A1, ULBP2, ACKR1, UNC13D,
MUC16, IFNG, STAT1, MIR506, CAMP, PTGS2, ALB, EIF2AK2, CEACAM3, CTSW, SERPINF1, STX11, SFTPA1, OGG1, ICAM1, C8B, SH2D1A, STXBP2, FOXO1, NANOG, FASLG, MIR181C, TLR2, REG3A, LILRB1,
HSP90AA1, VAMP7, MAPK1, MIR143
